Organism: Mus musculus
Source: MSigDB 2026.2.Mm, Mammalian Phenotype Ontology

Members (8):
Arhgap32 Man2b1 Neurl1a Nrep Oxt Pah Scn1a Shank3

Set: MP_ABNORMAL_OLFACTORY_DISCRIMINATION_MEMORY
anomaly in the ability to exhibit a differential response to olfactory stimuli that is achieved by the reinforcement of the desired response for each particular olfactory stimulus
Exact source: MP:0001460
